# supercoiled DNA binding

Organism: Homo sapiens
Source: miEAA, miRPathDB GO Molecular function mature

microRNAs (7):
hsa-miR-193b-3p hsa-let-7a-2-3p hsa-miR-374a-5p hsa-miR-324-3p hsa-let-7g-3p hsa-miR-374c-3p hsa-miR-23a-3p
